Organism: Homo sapiens
Source: Enrichr library Rummagene signatures
Set type: gene sets mined from supplementary tables of open-access papers
Resource: https://rummagene.com/

Labelled up (108):
- ANO1 (anoctamin 1)
- ANTXR1 (ANTXR cell adhesion molecule 1)
- ARSI (arylsulfatase family member I)
- BOC (BOC cell adhesion associated, oncogene regulated)
- BRSK1 (BR serine/threonine kinase 1)
- C1QTNF12 (C1q and TNF related 12)
- CCDC124 (coiled-coil domain containing 124)
- CCDC3 (coiled-coil domain containing 3)
- CCND2 (cyclin D2)
- CDHR1 (cadherin related family member 1)
- CES1 (carboxylesterase 1)
- CES1P1 (carboxylesterase 1 pseudogene 1)
- CES2 (carboxylesterase 2)
- CIDEB (cell death inducing DFFA like effector b)
- CLMP (CXADR like cell adhesion molecule)
- CLPB (ClpB family mitochondrial disaggregase)
- COL17A1 (collagen type XVII alpha 1 chain)
- COL5A1 (collagen type V alpha 1 chain)
- COL6A2 (collagen type VI alpha 2 chain)
- COL8A2 (collagen type VIII alpha 2 chain)
- CRTAP (cartilage associated protein)
- CSRP2 (cysteine and glycine rich protein 2)
- CXCL14 (C-X-C motif chemokine ligand 14)
- CYBA (cytochrome b-245 alpha chain)
- DDX50 (DExD-box helicase 50)
- DEF6 (DEF6 guanine nucleotide exchange factor)
- DLK2 (delta like non-canonical Notch ligand 2)
- DNAJC18 (DnaJ heat shock protein family (Hsp40) member C18)
- DOHH (deoxyhypusine hydroxylase)
- EIF3F (eukaryotic translation initiation factor 3 subunit F)
- EML3 (EMAP like 3)
- EMP3 (epithelial membrane protein 3 (MAM blood group))
- FASN (fatty acid synthase)
- FBLN1 (fibulin 1)
- FLNA (filamin A)
- FMNL3 (formin like 3)
- FST (follistatin)
- GBGT1 (globoside alpha-1,3-N-acetylgalactosaminyltransferase 1 (FORS blood group))
- GNB5 (G protein subunit beta 5)
- GNG11 (G protein subunit gamma 11)
- GPS1 (G protein pathway suppressor 1)
- H1-10 (H1.10 linker histone)
- HDDC2 (HD domain containing 2)
- HSPG2 (heparan sulfate proteoglycan 2)
- HTRA1 (HtrA serine peptidase 1)
- IGFBP6 (insulin like growth factor binding protein 6)
- INKA1 (inka box actin regulator 1)
- KLC1 (kinesin light chain 1)
- KLHL13 (kelch like family member 13)
- KXD1 (KxDL motif containing 1)
- LAMA1 (laminin subunit alpha 1)
- LFNG (LFNG O-fucosylpeptide 3-beta-N-acetylglucosaminyltransferase)
- LIMS2 (LIM zinc finger domain containing 2)
- LTBP2 (latent transforming growth factor beta binding protein 2)
- LZTS1 (leucine zipper tumor suppressor 1)
- MAMLD1 (mastermind like domain containing 1)
- MKI67 (marker of proliferation Ki-67)
- MMP2 (matrix metallopeptidase 2)
- MRPL41 (mitochondrial ribosomal protein L41)
- MYORG (myogenesis regulating glycosidase)
- NAV1 (neuron navigator 1)
- NOP56 (NOP56 ribonucleoprotein)
- NOTCH4 (notch receptor 4)
- NRG1 (neuregulin 1)
- OBSL1 (obscurin like cytoskeletal adaptor 1)
- OGFOD3 (2-oxoglutarate and iron dependent oxygenase domain containing 3)
- OSBPL6 (oxysterol binding protein like 6)
- PAXX (PAXX non-homologous end joining factor)
- PCNX2 (pecanex 2)
- PDPN (podoplanin)
- PELO (pelota mRNA surveillance and ribosome rescue factor)
- PLD2 (phospholipase D2)
- PPP1R14A (protein phosphatase 1 regulatory inhibitor subunit 14A)
- PRSS21 (serine protease 21)
- RAB11B (RAB11B, member RAS oncogene family)
- RANBP1 (RAN binding protein 1)
- RCN3 (reticulocalbin 3)
- RFLNB (refilin B)
- RUBCNL (rubicon like autophagy enhancer)
- SAMD5 (sterile alpha motif domain containing 5)
- SCAND1 (SCAN domain containing 1)
- SDHAF1 (succinate dehydrogenase complex assembly factor 1)
- SERPINH1 (serpin family H member 1)
- SHC1 (SHC adaptor protein 1)
- SLC20A1 (solute carrier family 20 member 1)
- SLC36A1 (solute carrier family 36 member 1)
- SLC39A3 (solute carrier family 39 member 3)
- SNAPC5 (small nuclear RNA activating complex polypeptide 5)
- SPATC1L (spermatogenesis and centriole associated 1 like)
- SPOUT1 (SPOUT domain containing methyltransferase 1)
- SSBP3 (single stranded DNA binding protein 3)
- STARD10 (StAR related lipid transfer domain containing 10)
- TGFB1I1 (transforming growth factor beta 1 induced transcript 1)
- THY1 (Thy-1 cell surface antigen)
- TIMP3 (TIMP metallopeptidase inhibitor 3)
- TINAGL1 (tubulointerstitial nephritis antigen like 1)
- TLN1 (talin 1)
- TMEM11 (transmembrane protein 11)
- TNNI2 (troponin I2, fast skeletal type)
- TPM2 (tropomyosin 2)
- TSPYL2 (TSPY like 2)
- TUBB2B (tubulin beta 2B class IIb)
- TUSC2 (tumor suppressor 2, mitochondrial calcium regulator)
- VIM (vimentin)
- VPS26B (VPS26 retromer complex component B)
- WDR47 (WD repeat domain 47)
- XPO5 (exportin 5)
- ZNF628 (zinc finger protein 628)

Gene list: PMC3307061-onc2011301x21.xls-gene sets-Raouf Bip Vs DifLum Up
Study: PMC3307061
